Prominent coccyx
Homo sapiens, DisGeNET, all sources

UMLS: C4022490
Class: Finding

Score 0.1 to 0.3 (6):
- MASP1 (MBL associated serine protease 1)
- TAF1 (TATA-box binding protein associated factor 1)
- CDK13 (cyclin dependent kinase 13)
- COLEC10 (collectin subfamily member 10)
- COLEC11 (collectin subfamily member 11)
- SH3PXD2B (SH3 and PX domains 2B)
